Organism: Mus musculus
Source: MSigDB 2026.2.Mm, Mammalian Phenotype Ontology

Members (13):
- Kcnk1 (potassium channel, subfamily K, member 1)
- Slc5a2 (solute carrier family 5 (sodium/glucose cotransporter), member 2)
- Gprc6a (G protein-coupled receptor, family C, group 6, member A)
- Trpv5 (transient receptor potential cation channel, subfamily V, member 5)
- Cyp27b1 (cytochrome P450, family 27, subfamily b, polypeptide 1)
- Slc34a1 (solute carrier family 34 (sodium phosphate), member 1)
- Gpr4 (G protein-coupled receptor 4)
- Nherf1 (NHERF family PDZ scaffold protein 1)
- Hnf1a (HNF1 homeobox A)
- Umod (uromodulin)
- Phex (phosphate regulating endopeptidase homolog, X-linked)
- Clcn5 (chloride channel, voltage-sensitive 5)
- Whamm (WAS protein homolog associated with actin, golgi membranes and microtubules)

Gene list: MP_INCREASED_URINE_PHOSPHATE_LEVEL
an increase in phosphate amount in the urine
Exact source: MP:0002901
